# calyx of Held

Organism: Homo sapiens
Source: Gene Ontology annotations
Aspect: cellular component
Evidence codes: IEA electronic annotation; ISS sequence or structural similarity

The terminal specialization of a calyciferous axon which forms large synapses in the mammalian auditory central nervous system.

Genes annotated directly (3):
- KCNK2 (potassium two pore domain channel subfamily K member 2): located in, IEA
- TPRG1L (tumor protein p63 regulated 1 like): located in, ISS
- UNC13C (unc-13 homolog C): located in, IEA

Genes annotated directly: is active in, IEA (16):
CALM2, NOS1, CALM1, ACTG1, CALB1, CPLX1, KCNC1, PRKCB, CALM3, KCNA2, TSPOAP1, ADORA1, ACTB, PRKCG, ITSN1, CPLX2

Identifier: GO:0044305
Parent terms: is a axon terminus
